PMC8200445-JCSM-12-629-s002.xlsx-RET Vs disuse-Unnamed 15 RET
Homo sapiens, Enrichr library Rummagene kinases

Study: PMC8200445
Set type: gene sets mined from supplementary tables of open-access papers
Resource: https://rummagene.com/

Genes (12):
MET GPD2 JUN NAP1L1 UBFD1 ACVR1 MSTN TSPYL2 TSPAN8 PIAS1 CCDC6 RORA
